GO Biological Process 2026
Organism: Homo sapiens
Source: Enrichr
Each entry lists genes annotated to a Gene Ontology biological process.

Negative Regulation of Golgi to Plasma Membrane Protein Transport (GO:0042997): ALDH7A1, ANXA13, CSK, LYPLA1, LYPLAL1, PKDCC, DDI2
Negative Regulation of IRE1-mediated Unfolded Protein Response (GO:1903895): BFAR, DDRGK1, DNAJB9, HSPA5, TMBIM6, UFL1
Negative Regulation of JUN Kinase Activity (GO:0043508): AIDA, DNAJA1, HIPK3, MAPK8IP1, NPPA, PDCD4, PTPN22
Bradykinin Catabolic Process (GO:0010815): ACE, CTSH, ECE1, IDE, MME, XPNPEP1
Regulation of Adherens Junction Organization (GO:1903391): ADD1, BMP6, PTPN23, RDX, VEGFA
Negative Regulation of T Cell Differentiation in Thymus (GO:0033085): BMP4, CDKN2A, FOXJ1, IHH, PTPN2, TMEM131L, ZC3H8
Negative Regulation of T Cell Mediated Cytotoxicity (GO:0001915): CEACAM1, FCGR2B, HLA-G, KLRC1, KLRD1, LILRB1, NCKAP1L, PTPRC
Negative Regulation of T Cell Mediated Immune Response to Tumor Cell (GO:0002841): AHR, CD274, IL4I1, LAG3, MAPK3, PDCD1, UFL1, USP5
Negative Regulation of T-helper 17 Cell Lineage Commitment (GO:2000329): CD69, JAK3, LGALS1, LOXL3, STAT5A, TBX21
Negative Regulation of T-helper 17 Type Immune Response (GO:2000317): FOXP3, RC3H1, RC3H2, SMAD7, TBX21, ZC3H12A
Negative Regulation of Actin Filament Depolymerization (GO:0030835): GSN, LIMA1, PIK3CA, PLEKHH2, SCIN, VIL1
Negative Regulation of Actin Nucleation (GO:0051126): ARPIN, CORO1A, CORO1B, CTNNA2, DNAI3, GMFB, GMFG, PICK1
Negative Regulation of Acute Inflammatory Response (GO:0002674): APCS, FCGR2B, GSTP1, INS, NLRP3, SELENOS
Negative Regulation of Dendrite Development (GO:2000171): BCL11A, DCC, KIAA0319, MGARP, ZNF296
Epinephrine Transport (GO:0048241): SLC22A1, SLC22A2, SLC22A3, SLC29A4, VIP
Protein O-linked Glycosylation via Glucose (GO:0180059): GXYLT1, GXYLT2, POGLUT1, POGLUT2, POGLUT3, XXYLT1
Negative Regulation of Amyloid Precursor Protein Biosynthetic Process (GO:0042985): ABCA7, ADAM10, AGO2, BACE2, GDPD5, ITM2A, ITM2B, ITM2C
Negative Regulation of Cardiac Muscle Tissue Growth (GO:0055022): GSK3A, NOG, RBP4, TBX5, TP73, VGLL4
Negative Regulation of Astrocyte Differentiation (GO:0048712): F2, HES5, LDLR, NOG, NR1D1, TREM2
Negative Regulation of Autophagosome Maturation (GO:1901097): CLEC16A, PHF23, RUBCN, TMEM39A, UBQLN4
Negative Regulation of Autophagy of Mitochondrion (GO:1903147): FBXL4, PINK1, PPTC7, RBX1, TSC2, USP30
Negative Regulation of Axon Regeneration (GO:0048681): CERS2, EPHA4, FIGNL2, INPP5F, PTPRS, RTN4R, RTN4RL1
Neg Reg Blood Vessel Endothelial Cell Proliferation Involved in Sprouting Angiogenesis (GO:1903588): DLL4, IL12A, IL12B, MMRN2, NGFR, PDCD10, THBS1
Negative Regulation of Calcium Ion Import Across Plasma Membrane (GO:1905949): PPP3CA, PPP3CB, PPP3CC, PPP3R1, PPP3R2
Negative Regulation of Calcium Ion-Dependent Exocytosis (GO:0045955): ADRA2A, CBARP, CDK5, REST, STXBP3, SYT4
His-Purkinje System Development (GO:0003164): DSG2, HOPX, ID2, IRX3, NKX2-5, TBX5
Negative Regulation of Cardiac Muscle Cell Differentiation (GO:2000726): BMP2, DKK1, FRS2, FZD7, SMAD4, SOX6
Negative Regulation of Cardiac Muscle Hypertrophy in Response to Stress (GO:1903243): APLNR, ATP2B4, FOXO1, LMNA, MLIP, PPARG
Negative Regulation of Cardiocyte Differentiation (GO:1905208): BMP2, DKK1, EGFR, FRS2, FZD7, HEY2, SOX6
Negative Regulation of Cell Fate Commitment (GO:0010454): CD69, JAK3, LGALS1, LOXL3, STAT5A, TBX21
Negative Regulation of Cell Size (GO:0045792): AKT1S1, CAV3, DEPTOR, PTEN, RHOA
Negative Regulation of Cell Volume (GO:0045794): ANO6, CLCN3, KCNMA1, P2RX7, SHANK3
Negative Regulation of Cellular Respiration (GO:1901856): ACTN3, ETFRF1, MLDHR, MLXIPL, PPIF, TRAP1
Negative Regulation of Cellular Response to Hypoxia (GO:1900038): DDAH1, EGLN1, ENO1, EPHA4, HYOU1, NOL3, TMBIM6
Bundle of His Development (GO:0003166): HOPX, ID2, IRX3, NKX2-5, TBX5
Negative Regulation of Centriole Replication (GO:0046600): BRCA1, CDK5RAP2, KAT2A, KAT2B, RBM14, SAXO6, TRIM37
Negative Regulation of Chemokine (C-C Motif) Ligand 5 Production (GO:0071650): IL10, MUL1, OAS3, SIRPA, TICAM2
Negative Regulation of Chemokine-Mediated Signaling Pathway (GO:0070100): ACKR5, PADI2, RNF113A, ROBO1, SH2B3, SLIT2, SLIT3
Negative Regulation of Cholesterol Biosynthetic Process (GO:0045541): APOE, CHLSN, ERLIN1, ERLIN2, INSIG1, MARCHF6, SCAP
Negative Regulation of Cholesterol Efflux (GO:0090370): ABCA2, APOE, PLA2G10, SHH, SREBF2
